# dorsal part of m1A

Organism: Mus musculus
Source: Enrichr library Allen Brain Atlas
Set type: genes expressed above or below the brain average in a brain structure
Resource: http://www.brain-map.org/

Up-regulated or higher (301):
Actn2, Adamts3, Adh4, Agbl5, Ahctf1, Ak7, Aldh4a1, Aldob, Aldoc, Ampd1, Angpt4, Ankrd39, Ap1s2, Hap1, Arhgap5, Arhgef15, Arl10, Arrb2, Arrdc3, Asl, Ate1, Axin2, Baiap3, Bcl11a, Bend6,
Bicd2, Bmf, Bmp4, Bnc2, Bpifb3, C14ORF166, C17ORF75, C17ORF80, C1ORF189, C20ORF96, C2ORF40, C4ORF46, C8ORF76, C8ORF82, Ca9, Cachd1, Carmil3, Caskin1, Cbln2, Ccdc39, Ccl1, Ccl28, Ccnd1, Ccnl1, Cd83,
Cdc7, Cdh23, Cdh24, Cdhr4, Cep164, Cfap100, Cldn7, Clpb, Cmklr2, Col15a1, Col16a1, Cr1l, Cubn, Cul4b, Cul7, Cxcr4, CYP2J2, Cyth4, Ddx21, Dgkq, Disp2, Dlec1, Dnai3, Dnajb7, Dnajc27,
Doc2a, Dok3, Dsg3, Dusp11, Dync2h1, Dync2li1, Dynlrb2, Dzip3, Ebf1, Ece2, Elp3, Elp4, Epas1, Epha10, Epha8, Fam149a, Fanci, Fbxl13, Fcna, Fcrl1, Flnc, Foxf2, Foxj1, Frmd4a, Fxr2,
Fxyd3, Gabrr1, Ghdc, Gins2, Gja1, Glra3, Got1l1, Gp1bb, Gpc5, Gprc5a, Gsto2, Ngb, Gys2, H2ac15, Hdac11, Helt, Higd1c, Hpse2, Hs6st2, Icmt, Igsf10, Igsf5, Igsf8, Kat8, Kbtbd4,
Kcna2, Kcnn3, KIAA1024L, Klhl1, Krt6b, L3mbtl1, Lamp3, Lcn9, Lctl, Lef1, Lhfpl4, Lig4, Lims2, LOC100505767, Lrfn5, Lrit2, Lrrc36, Lrrc43, Lrrk1, Ltbp3, Lypd4, Lypd6b, Mab21l1, Mccc1, Med12l,
Mid2, Mill2, Mis18bp1, Mrpl4, Mxd1, Mybph, Myo1f, Nbas, Ncr1, Ndrg2, Ndufa12, Necap2, Nectin2, Nmral1, Nol7, Nova1, Npff, Npm3, Nr2e1, Nr2f2, Nrg3, Oat, Odad1, Ogfod1, Ogfod2,
Opalin, Oplah, Oprl1, Or1n2, OR1S1, Or4n5, Or51e1, Otx2, Paqr6, Patl2, Pcbp4, Pcdh18, Pdlim4, Pdlim5, Pdxk, Pigh, Pilrb1, Pkia, Pkib, Plk5, Plscr5, Polr1c, Pou4f1, Ppa2, Ppargc1b,
Ppil6, Ppp1r16a, Ppp1r27, Ppp1r3d, Ppt2, Prmt2, Ptchd1, Ptpn14, Pum1, Pygb, Rab9b, Ralgapb, Ramp1, Rarres2, Rasa2, Rasgrf2, Rassf1, Renbp, Rfx1, Rfx7, Rgma, Rhbdd2, Rhbg, Rnase11, Rnase12,
Ropn1l, Rpl27a, Rpl37a, Rps24, Rps8, Rsad2, Rwdd2a, Scgn, Sema3c, Sema3f, Sema6a, Septin12, Serpinf1, Sfn, Sfxn4, Sh2d7, Sh3rf1, Sh3yl1, Shc3, Slc10a2, Slc17a6, Slc1a6, Slc24a4, Slc25a29, Slc25a41,
Slc25a43, Slc8a3, Sncg, Snx32, Snx6, Socs3, Sox15, Spag5, Specc1, Spink1, Spns3, Ss18, Stx16, Susd2, Tacr3, Tceal7, Tcf7l2, Tfcp2l1, Tktl2, Tm4sf20, Tmco1, Tmem109, Tmem212, Trem1, Trim21,
Trim66, Tspan6, Ttk, Ttc12, Ttc16, Ttll10, Tubgcp3, Twist2, Ube2e1, Ubl4b, Urm1, Vwa3a, Vwa5b2, Wwp2, Zbtb2, Zbtb7b, Zfp467, Zfp521, Zfp551, Zfp639, Zfyve16, ZNF14, ZNF23, ZNF358, ZNF606,
ZNF804B

Down-regulated or lower (300):
CMTM2 Pabpc4 Wnt4 Proz Atg14 Gypc Trim60 Sh3bgrl Mep1a Eci1 Prr16 Nhej1 Tm6sf1 C2ORF47 Lrrc58 ZNF397 Scmh1 Thap7 Hhipl1 Serpina6 Spaca4 Cetn2 Retreg1 Jaml Larp7
Fyb2 Cdk5rap1 Nudt15 Ercc3 Zbed3 Wscd2 Ankle2 Coq8b Ugt1a1 Trim17 Klk7 Dvl2 Ak3 Mrpl36 Tbc1d12 Xpo7 Crispld2 Arhgap30 Tusc2 C10ORF32 Eda2r Cdc73 Fbxl20 Ralb Rcc1l
Krt80 Tex12 Msh4 Olfml2b Eif2b2 Met Ecm1 Sytl5 Myo1g Evc2 Klhl24 Fam98a CCL21 Uck2 Arsa Cimap1d C3ORF70 Tmem161b Nxnl1 Snrpb2 Npc2 Coq10b Krt23 Niban1 TCTE3
Hat1 Ndufb3 Azin1 Phtf2 C1ra Pdia5 Zfp672 Ddah2 Rab32 Ufsp1 Pik3c2g SI Cndp2 Akap3 Xcr1 C8ORF4 Kti12 Hspb1 Nuf2 Tle1 Klhl12 Rrp36 Gtf2h1 Tmem38b Pla2g2c
Mrpl12 Sorbs2 Btg3 Mrpl43 Atf6 Gip Hoxc8 Arf6 Cd8b1 Dmrt2 Ldlrap1 Glo1 Kcnrg Sptlc1 Hmox1 Isx C1ORF85 Rpl18a Cwc27 Cd5 C1qtnf7 Acap1 C14ORF159 Ube2d2a Ece1
Tgm1 Bola3 Slc22a3 Fam167b Usp1 Ftsj1 Timm50 Tspan31 Tanc1 Rexo2 Fancm Adrb2 Them5 Mcee Bcl2l13 Tal2 Ccdc70 Sugt1 C1ORF35 Gstm4 Opa3 Thrsp Khk Hsd3b2 Reep6
Rab3b Alg8 Sytl3 Sele C3ORF38 Mtif3 ZNF469 Nol11 Gp9 Mcrs1 Heyl Pudp Larp4b Luc7l Tyms Galk1 Uggt2 Tab3 Krt25 Cthrc1 Dpep1 Cntd1 Camsap1 Rpain Tor1b
Krt24 Fabp5 Mylk4 Plekho2 Cep290 Tstd1 Igf2bp3 Nudt17 Zfp36 Saa1 Ppfia2 Tdo2 Manea Sdk1 Mesd Btn1a1 Etfdh Casr Mlec Pdyn Rnf139 Wbp4 Tceal5 Arhgap24 Slc25a20
Fst Eif6 S100a14 Reep4 Mrpl33 Padi6 Il17rd Lin54 Acsm3 Xdh Ptgis Morc1 Foxr2 Tert Rps6kb1 Fbrs Pgd Mrps12 S100a5 Elovl3 Pdzk1ip1 Eif3b Nalcn Gba2 Mrps18b
Son Yju2b Nanp Dscc1 Yipf4 Rps6kl1 Ggt6 Rbm12 Gpn2 Ror1 Cmpk1 Isg15 Fetub Ikzf3 Nucb2 Smarce1 Lancl2 Itgb3 Trmt5 Lck Thop1 Rasgrp4 Csrnp1 Otop3 Nfxl1
Lum Tnfrsf18 St6galnac6 Rhebl1 Pde6h Acp2 Pgm5 Dnajb11 Tab2 Sycn Mettl5 Mknk2 C11ORF53 Fancb Nmrk1 Exosc6 Cdc37 Otol1 Iqce Vill Rab39a Serpine1 Ptpn22 Ddx46 Poc5
Map3k8 Agfg2 Bcl7c Arid3a Ankar Jph1 Rnf121 Plscr1 Yap1 Pkp1 Gata6 Zdhhc19 Acy3 Gins3 Mettl6 Trh Arhgef9 Tgfbr3 Ncstn Ccdc8 C1ORF100 C11ORF24 Wars2 Kin Antxrl
